Organism: Bos taurus
Source: Gene Ontology annotations
Aspect: cellular component
Evidence codes: IEA electronic annotation

Genes annotated directly (1):
- RPL38 (ribosomal protein L38): part of, IEA

GO term: eukaryotic 80S initiation complex
A protein complex composed of the large and small ribosomal subunits, methionyl-initiatior tRNA, and the capped mRNA. The initiator tRNA is positioned at the ribosomal P site at the AUG codon corresponding to the beginning of the coding region.
Identifier: GO:0033291
Parent terms: is a translation initiation complex
